Organism: Gallus gallus
Source: Gene Ontology annotations
Aspect: molecular function
Evidence codes: IBA biological aspect of ancestor; IEA electronic annotation

Genes annotated directly (1):
- ALG5: enables, IEA; IBA

GO term: dolichyl-phosphate beta-glucosyltransferase activity
Catalysis of the reaction: UDP-glucose + dolichyl phosphate = UDP + dolichyl beta-D-glucosyl phosphate.
Identifier: GO:0004581
Parent terms: is a UDP-glucosyltransferase activity
